# RERFLCMS

Organism: Homo sapiens
Source: Harmonizome dataset CCLE Cell Line Gene CNV Profiles
Set type: cell line
Association: gene-cell line associations by copy number variation of gene across cell lines
Measurement: copy number variation by microarray

High copy number (95):
- GOLM1 (golgi membrane protein 1)
- NAA35 (N-alpha-acetyltransferase 35, NatC auxiliary subunit)
- FBXW11 (F-box and WD repeat domain containing 11)
- CRYGB (crystallin gamma B)
- CRYGC (crystallin gamma C)
- CRYGD (crystallin gamma D)
- CRYGA (crystallin gamma A)
- LOC100507443 (uncharacterized LOC100507443)
- PCDHA11 (protocadherin alpha 11)
- TMEM234 (transmembrane protein 234)
- EIF3I (eukaryotic translation initiation factor 3 subunit I)
- DCDC2B (doublecortin domain containing 2B)
- FAM167B (family with sequence similarity 167 member B)
- MTMR9LP (myotubularin related protein 9 like, pseudogene)
- IQCC (IQ motif containing C)
- CCDC28B (coiled-coil domain containing 28B)
- TXLNA (taxilin alpha)
- ZNF733P (zinc finger protein 733, pseudogene)
- RGPD4-DT (RGPD4 divergent transcript)
- ERBB4 (erb-b2 receptor tyrosine kinase 4)
- CFHR4 (complement factor H related 4)
- MAML1 (mastermind like transcriptional coactivator 1)
- CANX (calnexin)
- DAZ1 (deleted in azoospermia 1)
- MARCKSL1 (MARCKS like 1)
- FAM229A (family with sequence similarity 229 member A)
- TSSK3 (testis specific serine kinase 3)
- BSDC1 (BSD domain containing 1)
- HDAC1 (histone deacetylase 1)
- C2orf80 (chromosome 2 open reading frame 80)
- TXNDC12 (thioredoxin domain containing 12)
- KTI12 (KTI12 chromatin associated homolog)
- BTF3L4 (basic transcription factor 3 like 4)
- RAB3B (RAB3B, member RAS oncogene family)
- PCDHA10 (protocadherin alpha 10)
- RPS4Y2 (ribosomal protein S4 Y-linked 2)
- TTTY10 (testis expressed transcript, Y-linked 10)
- EIF1AY (eukaryotic translation initiation factor 1A Y-linked)
- KPTN (kaptin, actin binding protein)
- ZNF541 (zinc finger protein 541)
- CBY3 (chibby family member 3)
- RBMY2EP (RNA binding motif protein Y-linked family 2 member E, pseudogene)
- RBMY2FP (RNA binding motif protein Y-linked family 2 member F, pseudogene)
- TTTY5 (testis expressed transcript, Y-linked 5)
- NAPA-AS1 (NAPA antisense RNA 1)
- SLC8A2 (solute carrier family 8 member A2)
- NAPA (NSF attachment protein alpha)
- TTTY13 (testis expressed transcript, Y-linked 13)
- DAZ2 (deleted in azoospermia 2)
- KDM5D (lysine demethylase 5D)
- BCORP1 (BCL6 corepressor pseudogene 1)
- TXLNGY (taxilin gamma Y-linked (pseudogene))
- TTTY14 (testis expressed transcript, Y-linked 14)
- DPY30 (dpy-30 histone methyltransferase complex regulatory subunit)
- PCDHA4 (protocadherin alpha 4)
- PCDHA7 (protocadherin alpha 7)
- PCDHA3 (protocadherin alpha 3)
- PCDHA6 (protocadherin alpha 6)
- PCDHA2 (protocadherin alpha 2)
- PCDHA5 (protocadherin alpha 5)
- PCDHA1 (protocadherin alpha 1)
- PCDHA8 (protocadherin alpha 8)
- PCDHA9 (protocadherin alpha 9)
- USP9Y (ubiquitin specific peptidase 9 Y-linked)
- GYG2P1 (glycogenin 2 pseudogene 1)
- DDX3Y (DEAD-box helicase 3 Y-linked)
- SPAST (spastin)
- UTY (ubiquitously transcribed tetratricopeptide repeat containing, Y-linked)
- NF1 (neurofibromin 1)
- TMSB4Y (thymosin beta 4 Y-linked)
- TSPY1 (testis specific protein Y-linked 1)
- TSPY8 (testis specific protein Y-linked 8)
- FAM197Y2 (family with sequence similarity 197 Y-linked member 2)
- FAM197Y5 (family with sequence similarity 197 Y-linked member 5)
- NLGN4Y-AS1 (NLGN4Y antisense RNA 1)
- NLGN4Y (neuroligin 4 Y-linked)
- TSPY3 (testis specific protein Y-linked 3)
- TSPY4 (testis specific protein Y-linked 4)
- TTTY15 (testis expressed transcript, Y-linked 15)
- PRKY (protein kinase Y-linked (pseudogene))
- TTTY20 (testis expressed transcript, Y-linked 20)
- AMELY (amelogenin Y-linked)
- TBL1Y (transducin beta like 1 Y-linked)
- BMPR1B (bone morphogenetic protein receptor type 1B)
- TTTY16 (testis expressed transcript, Y-linked 16)
- RBMY1A3P (RNA binding motif protein Y-linked family 1 member A3, pseudogene)
- TTTY12 (testis expressed transcript, Y-linked 12)
- TTTY11 (testis expressed transcript, Y-linked 11)
- TTTY18 (testis expressed transcript, Y-linked 18)
- ZNF804A (zinc finger protein 804A)
- TTTY19 (testis expressed transcript, Y-linked 19)
- RBMY3AP (RNA binding motif protein Y-linked family 3 member A, pseudogene)
- PCDH11Y (protocadherin 11 Y-linked)
- TGIF2LY (TGFB induced factor homeobox 2 like Y-linked)
- QRFPR (pyroglutamylated RFamide peptide receptor)

Low copy number (119):
FAXC NFIX COL19A1 DNAJC1 CBARP TPPP DSPP ZNF317 LOC400548 GMEB2 PRMT8 NCBP2 RHCE IDE NCBP2AS2 MYH15 BCAR3 EFEMP2 PIGZ SNAI1 ST8SIA1 TLL2 FUT4 ESPNP CABIN1
SNX25 HPSE2 TSPYL6 LHFPL6 LOC100288974 NCALD ZNF185 ARNT2 ST6GALNAC3 SPECC1 STK11 CKMT2 DGKB ARHGAP44 DLG2 ACYP2 GRIA3 CKMT2-AS1 DGCR6 RMDN2 PRR20A PRR20D PRR20E PRR20C PRR20B
IGFBP7-AS1 LOC63930 CDYL2 MIR3649 FBXL14 CPNE4 CMIP LINC00942 RAD52 REG1A KDM5A PTPRT ADIPOR2 LVRN FLNA CTBP2 LOC440040 CCDC77 SLC6A13 LOC284294 ATP2C2 C2CD2 GSG1L ARHGAP24 FAT1
PALLD HAR1B HAR1A DZIP1L SLC25A21 ZNF718 WNT5B RP1L1 CHKB-CPT1B CPT1B EXD3 CALHM2 LOC574538 AXDND1 AGBL4 SPNS3 ERCC2 POMZP3 LOC100133091 DUBR GUSBP1 ANXA11 SMARCA4 PDCD11 PRKG1
CCL4 B4GALNT3 LDLR NINJ2 CTNNA2 MELTF-AS1 MELTF SLC25A24 CROCC DAB1 METRNL ANKS1B DMBT1 SLC6A12 NDE1 CD300C ERC1 MYH11 MYH9
